RALB (Homo sapiens): relations recorded in MSigDB transcription factor motif sets

RALB has its expression controlled by ETS2; ETV7; GABPA; GABPB2; PAX4; SP1; ZBTB14.